miR-324-5p (seed GCAUCCC)
Homo sapiens, TargetScanHuman 8.0

Members: hsa-miR-324-5p CGCAUCCCCUAGGGCAUUGGUGU

Method: default predictions from seed matches in 3' UTRs; a lower score predicts stronger repression

Cumulative weighted context++ score -0.4 or lower (22):
- AMHR2 (anti-Mullerian hormone receptor type 2)
- BRD2 (bromodomain containing 2)
- C3orf18 (chromosome 3 open reading frame 18)
- CAMKV (CaM kinase like vesicle associated)
- CUEDC2 (CUE domain containing 2)
- DAND5 (DAN domain BMP antagonist family member 5)
- DBN1 (drebrin 1)
- GGT7 (gamma-glutamyltransferase 7)
- KCTD20 (potassium channel tetramerization domain containing 20)
- KIAA0513 (KIAA0513)
- MGAT3 (beta-1,4-mannosyl-glycoprotein 4-beta-N-acetylglucosaminyltransferase)
- MOCS1 (molybdenum cofactor synthesis 1)
- PCYT1B (phosphate cytidylyltransferase 1B, choline)
- PPTC7 (protein phosphatase targeting COQ7)
- PSME3 (proteasome activator subunit 3)
- RCAN1 (regulator of calcineurin 1)
- SLCO3A1 (solute carrier organic anion transporter family member 3A1)
- TAFA2 (TAFA chemokine like family member 2)
- TMCC1 (transmembrane and coiled-coil domain family 1)
- TMEM135 (transmembrane protein 135)
- USP6NL (USP6 N-terminal like)
- VDAC1 (voltage dependent anion channel 1)

Score from -0.4 to -0.2 (54):
- ABL2 (ABL proto-oncogene 2, non-receptor tyrosine kinase)
- ABRAXAS2 (abraxas 2, BRISC complex subunit)
- AP1G1 (adaptor related protein complex 1 subunit gamma 1)
- APOLD1 (apolipoprotein L domain containing 1)
- APP (amyloid beta precursor protein)
- ARF3 (ARF GTPase 3)
- CDS1 (CDP-diacylglycerol synthase 1)
- CFAP73 (cilia and flagella associated protein 73)
- CRACDL (CRACD like)
- CTDNEP1 (CTD nuclear envelope phosphatase 1)
- DCX (doublecortin)
- DGKH (diacylglycerol kinase eta)
- DLG4 (discs large MAGUK scaffold protein 4)
- ELAVL1 (ELAV like RNA binding protein 1)
- GAN (gigaxonin)
- GJC1 (gap junction protein gamma 1)
- GON4L (gon-4 like)
- GPR107 (G protein-coupled receptor 107)
- GPX3 (glutathione peroxidase 3)
- ITGA9 (integrin subunit alpha 9)
- KLF13 (KLF transcription factor 13)
- KLF3 (KLF transcription factor 3)
- KLF7 (KLF transcription factor 7)
- LDLRAD4 (low density lipoprotein receptor class A domain containing 4)
- LMX1A (LIM homeobox transcription factor 1 alpha)
- MEMO1 (mediator of cell motility 1)
- MIP (major intrinsic protein of lens fiber)
- NAPB (NSF attachment protein beta)
- NIPBL (NIPBL cohesin loading factor)
- NUP43 (nucleoporin 43)
- PBX1 (PBX homeobox 1)
- PCDH19 (protocadherin 19)
- PHC1 (polyhomeotic homolog 1)
- RAN (RAN, member RAS oncogene family)
- RBM18 (RNA binding motif protein 18)
- RNF214 (ring finger protein 214)
- RNF44 (ring finger protein 44)
- RYBP (RING1 and YY1 binding protein)
- SEPTIN3 (septin 3)
- SHPK (sedoheptulokinase)
- SLC6A4 (solute carrier family 6 member 4)
- SLITRK4 (SLIT and NTRK like family member 4)
- SMARCD1 (SWI/SNF related BAF chromatin remodeling complex subunit D1)
- SOX1 (SRY-box transcription factor 1)
- SP1 (Sp1 transcription factor)
- ST6GAL2 (ST6 beta-galactoside alpha-2,6-sialyltransferase 2)
- TAF1 (TATA-box binding protein associated factor 1)
- TMEM229B (transmembrane protein 229B)
- UNC5C (unc-5 netrin receptor C)
- USP2 (ubiquitin specific peptidase 2)
- YOD1 (YOD1 deubiquitinase)
- ZBTB16 (zinc finger and BTB domain containing 16)
- ZC3H4 (zinc finger CCCH-type containing 4)
- ZFX (zinc finger protein X-linked)

Score weaker than -0.2, or not scored (76):
- AC011484.1
- AMER1 (APC membrane recruitment protein 1)
- ARHGAP19-SLIT1 (ARHGAP19-SLIT1 readthrough (NMD candidate))
- ARHGAP36 (Rho GTPase activating protein 36)
- ATG9B (autophagy related 9B)
- CBX6 (chromobox 6)
- CCM2L (CCM2 like scaffold protein)
- CCNT1 (cyclin T1)
- CDC42BPA (CDC42 binding protein kinase alpha)
- CDK16 (cyclin dependent kinase 16)
- CHD1 (chromodomain helicase DNA binding protein 1)
- CHIC1 (cysteine rich hydrophobic domain 1)
- CHMP4C (charged multivesicular body protein 4C)
- CLCN4 (Cl-/H+ antiporter 4)
- CNOT2 (CCR4-NOT transcription complex subunit 2)
- COL23A1 (collagen type XXIII alpha 1 chain)
- DGCR2 (DiGeorge syndrome critical region gene 2)
- DNAAF9 (dynein axonemal assembly factor 9)
- ESS2 (ess-2 spliceosome associated protein)
- EXT2 (exostosin glycosyltransferase 2)
- EYA4 (EYA transcriptional coactivator and phosphatase 4)
- FANCA (FA complementation group A)
- FBXL2 (F-box and leucine rich repeat protein 2)
- FBXO11 (F-box protein 11)
- FYN (FYN proto-oncogene, Src family tyrosine kinase)
- FYTTD1 (forty-two-three domain containing 1)
- GDF6 (growth differentiation factor 6)
- GRIK3 (glutamate ionotropic receptor kainate type subunit 3)
- HECW2 (HECT, C2 and WW domain containing E3 ubiquitin protein ligase 2)
- HMGB3 (high mobility group box 3)
- HNRNPA3 (heterogeneous nuclear ribonucleoprotein A3)
- INSIG2 (insulin induced gene 2)
- INTS7 (integrator complex subunit 7)
- ISM2 (isthmin 2)
- KAZN (kazrin, periplakin interacting protein)
- KCNC3 (potassium voltage-gated channel subfamily C member 3)
- LGI2 (leucine rich repeat LGI family member 2)
- MAP3K9 (mitogen-activated protein kinase kinase kinase 9)
- MCTS1 (MCTS1 re-initiation and release factor)
- MEF2D (myocyte enhancer factor 2D)
- METAP2 (methionyl aminopeptidase 2)
- MEX3C (mex-3 RNA binding family member C)
- MMP19 (matrix metallopeptidase 19)
- MYPN (myopalladin)
- NCAN (neurocan)
- NFAT5 (nuclear factor of activated T cells 5)
- NRG2 (neuregulin 2)
- PARVB (parvin beta)
- PLPP3 (phospholipid phosphatase 3)
- PTPN4 (protein tyrosine phosphatase non-receptor type 4)
- PTPRD (protein tyrosine phosphatase receptor type D)
- PTPRF (protein tyrosine phosphatase receptor type F)
- RAP1A (RAP1A, member of RAS oncogene family)
- RBFOX2 (RNA binding fox-1 homolog 2)
- RBM38 (RNA binding motif protein 38)
- RGP1 (RGP1 partner of RAB6A GEF complex)
- RNF169 (ring finger protein 169)
- ROCK1 (Rho associated coiled-coil containing protein kinase 1)
- RP11-644F5.10
- SAMD8 (sterile alpha motif domain containing 8)
- SBNO1 (strawberry notch homolog 1)
- SERPINH1 (serpin family H member 1)
- SETBP1 (SET binding protein 1)
- SETD5 (SET domain containing 5)
- SLC43A2 (solute carrier family 43 member 2)
- SRGAP1 (SLIT-ROBO Rho GTPase activating protein 1)
- STK25 (serine/threonine kinase 25)
- SUPT6H (SPT6 homolog, histone chaperone and transcription elongation factor)
- TBC1D16 (TBC1 domain family member 16)
- TET3 (tet methylcytosine dioxygenase 3)
- TP53INP2 (tumor protein p53 inducible nuclear protein 2)
- UBE2F (ubiquitin conjugating enzyme E2 F (putative))
- WNT2B (Wnt family member 2B)
- ZHX3 (zinc fingers and homeoboxes 3)
- ZNF532 (zinc finger protein 532)
- ZNRF2 (zinc and ring finger 2)
